# Coffin-Siris syndrome

Organism: Homo sapiens
Source: Enrichr library Rare Diseases GeneRIF ARCHS4 Predictions
Set type: genes associated with a disease
Resource: https://www.ncbi.nlm.nih.gov/gene/about-generif

Genes (200):
ACACA, ACIN1, ADD2, ADGRL2, AFDN, ANKRD17, ARID1A, ATXN2L, AUTS2, BAZ1B, BAZ2A, BCL7A, BCL9, BCOR, CAD, CAPRIN1, CBX2, CBX5, CCDC14, CDK5RAP2, CELSR3, CEP170, CHD3, CHD4, CHD6,
CHD7, CHERP, CKAP5, CLASP1, CNOT1, CREBBP, CSNK1E, DBN1, DDX11, DDX17, DHX15, DHX9, DIDO1, DROSHA, DYNC1H1, EEF2, EHMT1, EHMT2, EIF3A, EIF4G2, ENAH, EP300, EP400, FBXL19, FNBP1L,
FUBP1, FUS, GATAD2B, GCN1, GSE1, GTF2I, GTF3C1, HCFC1, HECTD4, HERC2, HNRNPA0, HNRNPA1, HNRNPA2B1, HNRNPA3, HNRNPD, HNRNPK, HNRNPL, HNRNPR, HNRNPU, HNRNPUL1, HP1BP3, HUWE1, IGF2BP1, ILF3, INCENP,
IREB2, KAT6A, KDM1A, KDM3B, KDM5B, KHDRBS1, KHSRP, KIFC1, KMT2A, KMT2C, KPNB1, LARP1, LMNB1, MACROH2A2, MAP1B, MARCKSL1, MCM3AP, MDC1, MIB1, MKI67, MSI2, MTA1, MTCL2, MTOR, MYH10,
NCAPD2, NKTR, NONO, NSD1, NSD2, NSD3, NUMA1, NUP205, OGA, PARP1, PATZ1, PAXBP1, PCM1, PCNT, PGAP1, PHIP, PKD1P6, PLCG1, POGZ, POLE, POLR2A, POM121, POU2F1, PRKDC, PRPF8,
PRR12, PRRC2A, PRRC2B, PRRC2C, PTBP2, PTPRS, QSER1, RAI1, RBFOX2, RBM12, RBM25, RCC2, RCOR2, RERE, RFX7, ROBO1, SAFB, SCAF4, SETD2, SETD5, SF3B3, SFPQ, SMARCA4, SMARCA5, SMARCC1,
SMARCC2, SMARCD1, SMC1A, SMG1, SNRNP200, SON, SOX4, SPEN, SRCAP, SREBF2, SRRM2, SSRP1, SUGP2, SYNE2, SYNGAP1, TCERG1, TCF20, TCF3, TET3, TIA1, TICRR, TMPO, TNKS, TNPO2, TNRC6A,
TOP2B, TOPBP1, TP53BP1, TPR, TRIM28, TRRAP, TTC3, TUBB, UBA1, UBR4, UBR5, UBTF, UBXN7, USP22, VANGL2, WNK1, XPO1, YEATS2, YLPM1, YWHAE, ZBTB12, ZMYM3, ZNF462, ZNF609, ZNF704
